Hypericum androsaemum: curated Gene Ontology annotations
Source: UniProt-GOA
Evidence codes: EXP inferred from experiment; IDA direct assay

acyltransferase activity (molecular function, GO:0016746)
- BPS (2,4,6-trihydroxybenzophenone synthase): enables, IDA PMID:12795704

naringenin-chalcone synthase activity (molecular function, GO:0016210)
- Q9FUB7 (Chalcone synthase): enables, IDA PMID:12795704

tetrahydroxybenzophenone synthase activity (molecular function, GO:0047181)
- BPS: enables, IDA PMID:12795704

trihydroxybenzophenone synthase activity (molecular function, GO:0102735)
- BPS: enables, EXP PMID:12795704

benzoyl-CoA metabolic process (biological process, GO:1901787)
- BPS: involved in, IDA PMID:12795704

flavonoid biosynthetic process (biological process, GO:0009813)
- Q9FUB7: involved in, IDA PMID:12795704

malonyl-CoA metabolic process (biological process, GO:2001293)
- BPS: involved in, IDA PMID:12795704
